Hepatic Porphyrias
Mus musculus, Rat Genome Database disease ontology annotations

A group of metabolic diseases due to deficiency of one of a number of LIVER enzymes in the biosynthetic pathway of HEME. They are characterized by the accumulation and increased excretion of PORPHYRINS or its precursors. Clinical features include neurological symptoms (PORPHYRIA, ACUTE INTERMITTENT), cutaneous lesions due to photosensitivity (PORPHYRIA CUTANEA TARDA), or both (HEREDITARY COPROPORPHYRIA). Hepatic porphyrias can be hereditary or acquired as a result of toxicity to the hepatic tissues.

Identifier: DOID:9005584
Synonyms: Hepatic Porphyria
Parent terms: is a porphyria; is a liver disease; is a Genetic Skin Diseases
Child terms with annotated genes: hereditary coproporphyria (3); erythropoietic protoporphyria (8); porphyria cutanea tarda (7); acute intermittent porphyria (5); variegate porphyria (3); hepatoerythropoietic porphyria (1); ALAD-Deficiency Porphyria (2)
Evidence codes: IEP expression pattern; ISO sequence orthology

Genes annotated directly (6):
- Ppox (protoporphyrinogen oxidase): IEP PMID:9431441; ISO PMID:10486317; ISO PMID:8852667; 1 more
- Alad (aminolevulinate, delta-, dehydratase): ISO from CTD PMID:1905639; ISO PMID:6721832
- Urod (uroporphyrinogen decarboxylase): IEP PMID:3271868; ISO PMID:6721832
- Fech (ferrochelatase): ISO PMID:6721832
- Hmbs (hydroxymethylbilane synthase): ISO PMID:6721832
- Cpox (coproporphyrinogen oxidase): IEP PMID:2079105; ISO PMID:19482825

Further genes annotated to more specific terms (14):
Clpx, Hfe, Gstm1, Abcb6, Alas2, Aco2, Cyp1a1, Areg, Ndc1, Cyp1a2, Abcg2, Btc, Ereg, G6pdx
